GO term: peptide transmembrane transporter activity
Species: Escherichia coli K-12
Database: Gene Ontology annotations
Description: Enables the transfer of a peptide from one side of a membrane to the other.
Identifier: GO:1904680
Parent terms: is a transmembrane transporter activity
Child terms with annotated genes: peptide:proton symporter activity (4)
Aspect: molecular function
Evidence codes: IBA biological aspect of ancestor; IDA direct assay; IEA electronic annotation; IMP mutant phenotype

Genes annotated directly (2):
- sbmA (peptide antibiotic/peptide nucleic acid transporter): enables, IMP PMID:17725560; IDA PMID:24078610; IEA
- yojI (ABC transporter family protein/microcin J25 efflux protein): enables, IMP PMID:15866933; IEA

Genes annotated directly: enables, IEA (4):
dtpC dtpD dtpB dtpA

Genes annotated directly: enables, IBA (11):
nikA, gsiB, mppA, sapA, yejA, sgrR, ygiS, ddpA, dppA, ybaE, oppA
